Organism: Canis lupus familiaris
Source: Gene Ontology annotations
Aspect: molecular function
Evidence codes: IEA electronic annotation

Genes annotated directly (1):
- KAT2A (lysine acetyltransferase 2A): enables, IEA

GO term: histone glutaryltransferase activity
Catalysis of the reaction: glutaryl-CoA + histone = CoA + H+ + N6-glutaryl-histone.
Identifier: GO:0106229
Parent terms: is a peptide glutaryltransferase activity; is a histone modifying activity
